Signaling by RNF43 mutants
Homo sapiens, Harmonizome dataset Reactome Pathways 2024

Link: https://reactome.org/PathwayBrowser/#/R-HSA-5340588
Set type: pathway
Association: protein-pathway associations from curated pathways
Measurement: association by literature curation

Genes (8):
FZD4, FZD5, FZD6, FZD8, LRP5, LRP6, RNF43, WNT3A
